CCR2+ARG1+ Infiltrating Macrophages 5 Culemann Et Al. 2019
Homo sapiens, Enrichr library MAGNET 2023

Set type: genes differentially expressed in disease samples or models against controls
Resource: https://magnet-winterlab.herokuapp.com/

Genes (304):
ACOT7, ACP5, ACTR2, ADAM8, ADSS1, AGPAT4, AGPAT5, AK2, AK6, ALDOA, ANP32B, ANXA1, ANXA2, ANXA5, APEX1, APOBEC1, APRT, ARF6, ARG1, ATOX1, ATP5F1E, ATP5IF1, ATP5MC1, ATP5MC3, ATP5ME,
ATP5MG, ATP5PO, ATP6V0E1, ATP6V1A, ATP6V1B2, ATP6V1C1, ATP6V1D, ATP6V1E1, ATP6V1G1, AVPI1, AZIN1, B4GALT1, BANF1, BAX, BDH2, BHLHE40, BOLA2, BTG1, C1QBP, CALM1, CAV1, CAV2, CCT2, CCT3, CCT8,
CD44, CHCHD2, CHCHD4, CITED2, CKAP4, CLEC4D, CLEC4E, CLEC6A, COX17, COX5A, COX6B1, COX7A2, COX7B, COX7C, CSTB, CTSK, CTSL, CXCL16, CXCL2, CYCS, DDT, DNAJC2, DTYMK, EBNA1BP2, EEF1E1,
EEF1G, EFHD2, EHD1, EIF1AX, EIF2S1, EIF2S2, EIF4A1, EIF4G2, EIF5A, EIF6, EMC6, ENO1, ERH, ESD, EZR, FABP5, FAM162A, FBL, FCF1, FN1, FURIN, G3BP1, GAPDH, GCSH, GLRX,
GNA13, GNGT2, GNL3, GPR137B, HDGF, HIF1A, HIGD1A, HILPDA, HNRNPA0, HNRNPA1, HNRNPAB, HSP90AA1, HSP90AB1, HSPA9, HSPD1, HSPE1, ID2, IFRD1, IL1RN, IMPDH2, ITGA5, ITGAV, JARID2, KCNN4, LASP1,
LDHA, LFNG, LGALS1, LGALS3, LLPH, LMNA, LPL, LSM7, M6PR, MAGOH, MALT1, MAP4K4, MCL1, MDH2, MDM2, MIF, MMP14, MMP19, MRPL12, MRPL20, MRPL23, MRPL52, MRPL54, MRPS14, MRPS28,
MRTO4, MS4A7, NAA50, NCEH1, NDUFAB1, NDUFB6, NDUFC1, NDUFC2, NDUFS6, NFATC1, NFKBIA, NHP2, NIP7, NME1, NOLC1, NOP10, NOP56, NOP58, NPM1, NPM3, NRP2, NSUN2, NUCLEOLIN, NUDCD2, NUS1,
ODC1, OSBPL8, PA2G4, PCBP1, PDPN, PFDN4, PFN1, PGAM1, PGK1, PHB2, PIK3R5, PKM, PLIN2, PLXND1, PNO1, POLR2K, POLR2L, PPA1, PPP2CA, PSMA3, PSMA6, PSMB5, PSMB6, PSMB7, PSMD14,
PTBP3, PTMA, RACK1, RAI14, RALA, RAN, RANBP1, RBM3, RBX1, RGCC, RNF149, RNF19B, ROMO1, RPL12, RPL22, RPL22L1, RPL23, RPL27, RPL35, RPL36A, RPL36AL, RPL37A, RPL38, RPL39, RPL41,
RPL5, RPLP1, RPLP2, RPS10, RPS12, RPS15A, RPS17, RPS18, RPS19, RPS2, RPS21, RPS26, RPS27A, RPS27L, RPS3, RPS8, S100A10, S100A11, S100A4, S100A6, SDC1, SDC4, SEC61B, SEMA4D, SERBP1,
SET, SFPQ, SGK1, SLC37A2, SLC43A2, SLIRP, SMS, SNHG6, SNRPD1, SNRPD2, SNRPD3, SNRPE, SNRPF, SOD1, SOD2, SPP1, SQSTM1, SRSF3, SRSF7, TAF1D, TCIRG1, TCP1, TIMM10, TIMM13, TIMM17A,
TIMP1, TNFAIP2, TNFAIP3, TOMM20, TOMM40, TOMM5, TPI1, TPM1, TPT1, TRAF1, TSC22D1, TUBA1C, TUBB4B, TUBB6, TXNRD1, U2AF1, UBE2A, UBE2L3, UFM1, UQCR10, UQCR11, UQCRB, UQCRQ, USP50, VIM,
YBX1, YBX3, YWHAG, YWHAZ
